# tubulin binding

Organism: Mus musculus
Source: miEAA, miRPathDB GO Molecular function mature

microRNAs (4):
mmu-miR-1306-5p mmu-miR-466b-5p mmu-miR-466c-5p mmu-miR-466o-5p
